GO term: CDP-diacylglycerol biosynthetic process
Species: Bos taurus
Database: Gene Ontology annotations
Description: The chemical reactions and pathways resulting in the formation of CDP-diacylglycerol, CDP-1,2-diacylglycerol, a substance composed of diacylglycerol in glycosidic linkage with cytidine diphosphate.
Identifier: GO:0016024
Synonyms: CDP-diacylglycerol anabolism; CDP-diacylglycerol biosynthesis; CDP-diacylglycerol formation; CDP-diacylglycerol synthesis
Parent terms: is a CDP-diacylglycerol metabolic process; is a glycerophospholipid biosynthetic process
Aspect: biological process
Evidence codes: IBA biological aspect of ancestor; IEA electronic annotation; ISS sequence or structural similarity

Genes annotated directly (2):
- TAMM41 (TAM41 mitochondrial translocator assembly and maintenance homolog): involved in, IBA; IEA
- CDS2 (CDP-diacylglycerol synthase 2): involved in, ISS; IBA; IEA

Genes annotated directly: involved in, IEA (5):
AGPAT1 AGPAT4 CDS1 GPAM GPAT4
